ADP binding
Homo sapiens, Harmonizome dataset GO Molecular Function Annotations 2023

Interacting selectively and non-covalently with ADP, adenosine 5'-diphosphate. (Gene Ontology, GO_0043531)

Link: http://amigo.geneontology.org/amigo/term/GO:0043531
Set type: molecular function
Association: gene-molecular function associations from curated gene annotations
Measurement: association by literature curation

Genes (28):
ABCD1 ABCG1 ACTA1 ATP5F1A ATP5F1D COQ8A ERN1 GCLC GLUD1 GLUD2 LONP1 ME1 MIEF1 MSH2 MSH6 MYH10 MYH9 MYO18A MYO3A MYO6 MYO9B NLRP3 PGK1 PGK2 PPP5C
PRKAG1 PRKAG2 TAP1
